# cellular response to interleukin-18

Organism: Rattus norvegicus
Source: Gene Ontology annotations
Aspect: biological process
Evidence codes: ISO sequence orthology

Any process that results in a change in state or activity of a cell (in terms of movement, secretion, enzyme production, gene expression, etc.) as a result of an interleukin-18 stimulus.

Genes annotated directly (2):
- Ifng (interferon gamma): acts upstream of or within, ISO
- Il18rap (interleukin 18 receptor accessory protein): acts upstream of or within, ISO

Further genes annotated to more specific terms (5):
Il18r1, Pik3r1, Akt1, Pdgfb, Il18

Identifier: GO:0071351
Synonyms: cellular response to IL-18
Parent terms: is a response to interleukin-18; is a cellular response to cytokine stimulus
Child terms with annotated genes: interleukin-18-mediated signaling pathway (6)
